# PMC5078889-12916 2016 705 MOESM1 ESM.docx-1-RAF1 RAF1

Organism: Homo sapiens
Source: Enrichr library Rummagene kinases
Set type: gene sets mined from supplementary tables of open-access papers
Resource: https://rummagene.com/

Genes (32):
SETD2, TGFBR2, TP53, SMO, TET2, SMARCA4, RICTOR, TSHR, RB1, SMARCB1, SOCS1, SPOP, STK11, SPEN, WT1, STAG2, VHL, TSC1, TSC2, RET, TNFAIP3, XPO1, RNF43, SUFU, RUNX1,
SF3B1, SRC, SMAD4, TOP1, RARA, RPTOR, SMAD2

Study: PMC5078889
